# MP:0003845 abnormal decidualization

Organism: Mus musculus
Source: Enrichr library MGI Mammalian Phenotype 2017
Set type: genes associated with a phenotype

Genes (13):
- Ash1l (ASH1 like histone lysine methyltransferase)
- Dlgap5 (DLG associated protein 5)
- Fkbp4 (FK506 binding protein 4)
- Hmx3 (H6 homeobox 3)
- Il11ra1 (interleukin 11 receptor subunit alpha 1)
- Il15 (interleukin 15)
- Ncoa1 (nuclear receptor coactivator 1)
- Pgr (progesterone receptor)
- Prl8a2 (prolactin family 8, subfamily a, member 2)
- Prlr (prolactin receptor)
- Ptgs2 (prostaglandin-endoperoxide synthase 2)
- Src (src proto-oncogene, non-receptor tyrosine kinase)
- Wnt6 (WNT family member 6)
